Organism: Xenopus laevis
Source: Alliance of Genome Resources disease annotations
Evidence codes: IEA electronic annotation

Associated genes (13):
- prickle3.S (prickle homolog 3 S homeolog): implicated via orthology, IEA based on PRICKLE3 (Hsa)
- parl.L (presenilin associated, rhomboid-like L homeolog): implicated via orthology, IEA based on PARL (Hsa)
- ephx1.S (epoxide hydrolase 1, microsomal (xenobiotic) S homeolog): implicated via orthology, IEA based on EPHX1 (Hsa)
- sod2.L (superoxide dismutase 2 L homeolog): implicated via orthology, IEA based on SOD2 (Hsa)
- apoa4.S (apolipoprotein A4 S homeolog): marker via orthology, IEA based on APOA4 (Hsa)
- prickle3.L (prickle homolog 3 L homeolog): implicated via orthology, IEA based on PRICKLE3 (Hsa)
- rpgrip1.S (RPGR interacting protein 1 S homeolog): implicated via orthology, IEA based on RPGRIP1 (Hsa)
- tp53.L (tumor protein p53 L homeolog): implicated via orthology, IEA based on TP53 (Hsa)
- sod2.S (superoxide dismutase 2 S homeolog): implicated via orthology, IEA based on SOD2 (Hsa)
- rpgrip1.L (RPGR interacting protein 1 L homeolog): implicated via orthology, IEA based on RPGRIP1 (Hsa)
- tp53.S (tumor protein p53 S homeolog): implicated via orthology, IEA based on TP53 (Hsa)
- ephx1.L (epoxide hydrolase 1, microsomal (xenobiotic) L homeolog): implicated via orthology, IEA based on EPHX1 (Hsa)
- apoa4.L (apolipoprotein A4 L homeolog): marker via orthology, IEA based on APOA4 (Hsa)

Disease: Leber hereditary optic neuropathy
A maternally linked genetic disorder that presents in mid-life as acute or subacute central vision loss leading to central scotoma and blindness. The disease has been associated with missense mutations in the mtDNA, in genes for Complex I, III, and IV polypeptides, that can act autonomously or in association with each other to cause the disease. (from Online Mendelian Inheritance in Man, http://www.ncbi.nlm.nih.gov/Omim/, MIM#535000 (April 17, 2001))
Identifier: DOID:705
Synonyms: hereditary optic neuroretinopathy; Leber's Hereditary Optic Atrophy; Leber's Hereditary Optic Neuropathy; Leber's optic atrophy; Leber's optic neuropathy; Leber hereditary optic atrophy
Parent terms: is a mitochondrial metabolism disease; is a Hereditary Optic Atrophies
